40S ribosomal subunit, cytoplasmic
Homo sapiens, Harmonizome dataset CORUM Protein Complexes

Link: http://mips.helmholtz-muenchen.de/genre/proj/corum/complexdetails.html?id=305
Set type: protein complex
Association: protein-protein complex associations from curated complexes
Measurement: association by literature curation

Genes (32):
- RPS27 (ribosomal protein S27)
- RPS19 (ribosomal protein S19)
- RPS13 (ribosomal protein S13)
- RPS18 (ribosomal protein S18)
- RPS4X (ribosomal protein S4 X-linked)
- RPS14 (ribosomal protein S14)
- RPSA (ribosomal protein SA)
- RPS17 (ribosomal protein S17)
- RPS6 (ribosomal protein S6)
- RPS2 (ribosomal protein S2)
- RPS9 (ribosomal protein S9)
- RPS20 (ribosomal protein S20)
- RPS11 (ribosomal protein S11)
- RPS29 (ribosomal protein S29)
- RPS3 (ribosomal protein S3)
- RPS27A (ribosomal protein S27a)
- RPS10 (ribosomal protein S10)
- RPS23 (ribosomal protein S23)
- RPS15 (ribosomal protein S15)
- RPS7 (ribosomal protein S7)
- RPS3A (ribosomal protein S3A)
- RPS25 (ribosomal protein S25)
- RPS8 (ribosomal protein S8)
- RPS15A (ribosomal protein S15a)
- RPS12 (ribosomal protein S12)
- RPS16 (ribosomal protein S16)
- RPS28 (ribosomal protein S28)
- RPS24 (ribosomal protein S24)
- RPS5 (ribosomal protein S5)
- RPS21 (ribosomal protein S21)
- FAU (FAU ubiquitin like and ribosomal protein S30 fusion)
- RPS26 (ribosomal protein S26)
